Organism: Canis lupus familiaris
Source: Gene Ontology annotations
Aspect: molecular function
Evidence codes: IEA electronic annotation

Genes annotated directly: enables, IEA (26):
DPYD, ACAD9, ACADS, ACADM, ACOX1, DHCR7, SRD5A2, ACADL, TECRL, TM7SF2, COX15, SRD5A1, ACADSB, GCDH, IVD, LBR, ACAD11, SDHA, DHODH, ACOXL, SRD5A3, ACOX3, ACADVL, TECR, ACOX2,
ACAD8

Further genes annotated to more specific terms (30):
- A0A8I3N0C6
- A0A8I3P426
- A0A8I3S1H7
- ACAA1 (acetyl-CoA acyltransferase 1)
- BDH2 (3-hydroxybutyrate dehydrogenase 2)
- BLVRA (biliverdin reductase A)
- BLVRB (biliverdin reductase B)
- CPOX (coproporphyrinogen oxidase)
- DECR1 (2,4-dienoyl-CoA reductase 1)
- DECR2 (2,4-dienoyl-CoA reductase 2)
- DHCR24 (24-dehydrocholesterol reductase)
- DHDH (dihydrodiol dehydrogenase)
- DHRSX (dehydrogenase/reductase X-linked)
- DUS1L (dihydrouridine synthase 1 like)
- DUS2 (dihydrouridine synthase 2)
- DUS3L (dihydrouridine synthase 3 like)
- DUS4L (dihydrouridine synthase 4 like)
- FASN (fatty acid synthase)
- LOC119874618 (aldo-keto reductase family 1 member D1)
- LOC119874631 (aldo-keto reductase family 1 member D1-like)
- MECR (mitochondrial trans-2-enoyl-CoA reductase)
- PECR (peroxisomal trans-2-enoyl-CoA reductase)
- PPOX (protoporphyrinogen oxidase)
- PTGR1 (prostaglandin reductase 1)
- PTGR2 (prostaglandin reductase 2)
- PTGR3 (prostaglandin reductase 3)
- RETSAT (retinol saturase)
- RSAD1 (radical S-adenosyl methionine domain containing 1)
- SDHB (succinate dehydrogenase complex iron sulfur subunit B)
- SDHD (succinate dehydrogenase complex subunit D)

GO term: oxidoreductase activity, acting on the CH-CH group of donors
Catalysis of an oxidation-reduction (redox) reaction in which a CH-CH group acts as a hydrogen or electron donor and reduces a hydrogen or electron acceptor.
Identifier: GO:0016627
Parent terms: is a oxidoreductase activity
Child terms with annotated genes: succinate dehydrogenase activity (4); dihydroorotate dehydrogenase activity (1); oxidoreductase activity, acting on the CH-CH group of donors, NAD or NADP as acceptor (30); oxidoreductase activity, acting on the CH-CH group of donors, oxygen as acceptor (8); oxidoreductase activity, acting on the CH-CH group of donors, quinone or related compound as acceptor (5); steroid dehydrogenase activity, acting on the CH-CH group of donors (3); all-trans-retinol 13,14-reductase activity (1); oxidoreductase activity, acting on the CH-CH group of donors, with a flavin as acceptor (10); protoporphyrinogen oxidase activity (1)
